GOBP_MACROPHAGE_ACTIVATION
Mus musculus, MSigDB 2026.2.Mm, GO biological process

macrophage activation

Exact source: GO:0042116

Members (127):
Thbs1 Hmgb1 C1qtnf4 Snca Sbno2 Lrrk2 Wnk4 Jmjd6 Clu Mir505 Hspa4 Tlr3 Nmi Gpr137b Card6 Kcnj8 Cd84 Mir7116 Epsti1 Grn Jun Prkce Sucnr1 Lgals9 Lrfn5
Kars1 Ldlr Ifngr2 Csf1r C1qa Nr1d1 Fpr2 Edn2 Ifng Naglu Tlr9 Tlr6 Crtc3 Il1rl1 Calhm2 Syk Ager Stap1 Shpk Foxp1 Cd200l2 App Bpi Tnip2 Pla2g5
Tlr2 Il4ra Ttbk1 Irgm1 Hspa12a Muc5b Abcc1 Pla2g3 Pla2g10 Ighe Havcr2 Rora Il13 Syt11 Wnt5a Hamp Slc11a1 Vsig4 Casp1 Atm Cx3cl1 Aif1 Dysf Ticam1 Sphk1
Slc7a2 Fam76b Ctsc Ifnb1 Il10 Nr1h3 Lcn10 Pja2 Ifngr1 Tff2 Kcnn4 Tlr4 Zc3h12a Tnf Adgrf5 Tmem106a Tlr1 Cd200l1 Fpr3 Cebpa Cst7 Il4 Trem2 Ifi35 Il33
Cd200 Mmp8 Mfhas1 Nr4a1 Tyrobp Ulbp1 Tafa3 Hspd1 Mcub Tmem229b Il10ra Myo18a Pla2g4a Fcer2a Cx3cr1 Nampt Itgam C5ar1 Jak2 Jund Plcg2 Rela Cd1d1 Stk39 Lbp
Trpv1 Trex1
